# opercular flap

Organism: Danio rerio
Source: Alliance of Genome Resources curated wild-type expression
Aspect: zebrafish anatomy

A large flap, covered by integument,  supported by several flat bones, actuated by muscles, found on the side of the head covering the gill chambers.

Genes expressed here (30):
- wnt4 (wingless-type MMTV integration site family, member 4): (Segmentation:14-19 somites, RNA in situ) PMID:8541205; (Pharyngula:Prim-25, RNA in situ) PMID:8541205
- sp7 (Sp7 transcription factor): (Larval:Protruding-mouth, RNA in situ) PMID:23236130
- col10a1a (collagen, type X, alpha 1a): (Larval:Day 5, RNA in situ) PMID:23159952; (Larval:Protruding-mouth, RNA in situ) PMID:23159952; 1 more
- pthlha (parathyroid hormone-like hormone a): (Larval:Day 5, RNA in situ) PMID:23159952
- kcnj10a (potassium inwardly rectifying channel subfamily J member 10a): (Adult, RT-PCR) PMID:23636770
- spp1 (secreted phosphoprotein 1): (Larval:Day 5, RNA in situ) PMID:24402279
- chmp2ba (charged multivesicular body protein 2Ba): (Larval:Day 4, RNA in situ) PMID:30165106
- runx2a (RUNX family transcription factor 2a): (Larval:Day 4, RNA in situ) PMID:30361820
- rhbg (Rh family B glycoprotein): (Larval:Day 4, immunohistochemistry) PMID:19279128
- cnnm2a (cyclin and CBS domain divalent metal cation transport mediator 2a): (Adult, RT-PCR) PMID:23636770
- abcc6b.1 (ATP binding cassette subfamily C member 6b, tandem duplicate 1): (Larval:Day 4, RNA in situ) PMID:25758222
- mef2cb (myocyte enhancer factor 2cb): (Adult, RT-PCR) PMID:26705761
- pth1r (parathyroid hormone 1 receptor): (Adult, RNA in situ) PMID:28148780
- mef2ca (myocyte enhancer factor 2ca): (Adult, RT-PCR) PMID:26705761
- alpl (alkaline phosphatase, biomineralization associated): (Adult, RT-PCR) PMID:32770041
- kcna1a (potassium voltage-gated channel subfamily A member 1a): (Adult, RT-PCR) PMID:23636770
- entpd5a (ectonucleoside triphosphate diphosphohydrolase 5a): (Larval:Protruding-mouth, RNA in situ) PMID:23236130
- vdra (vitamin D receptor a): (Larval:Protruding-mouth, RNA in situ) PMID:20236534
- mmp15b (matrix metallopeptidase 15b): (Larval:Days 7-13, RNA in situ) PMID:22684036
- znf687a (zinc finger protein 687a): (Adult, RT-PCR) PMID:26849110
- frem3 (Fras1 related extracellular matrix 3): (Hatching:Pec-fin, RNA in situ) PMID:18816440
- abcc6a (ATP binding cassette subfamily C member 6a): (Hatching:Long-pec, RNA in situ) PMID:33383974; (Larval:Day 5, RNA in situ) PMID:25758222
- trpm6 (transient receptor potential cation channel, subfamily M, member 6): (Adult, RT-PCR) PMID:23636770
- egf (epidermal growth factor): (Adult, RT-PCR) PMID:23636770
- bmp1a (bone morphogenetic protein 1a): (Larval:Protruding-mouth, RNA in situ) PMID:22482805
- fras1 (Fraser extracellular matrix complex subunit 1): (Larval:Protruding-mouth, RNA in situ) PMID:18816440; (Hatching:Long-pec, RNA in situ) PMID:18816440
- slc12a10.2 (solute carrier family 12 member 10, tandem duplicate 2): (Adult, RT-PCR) PMID:23636770
- znf687b (zinc finger protein 687b): (Adult, RT-PCR) PMID:26849110
- cnnm2b (cyclin and CBS domain divalent metal cation transport mediator 2b): (Adult, RT-PCR) PMID:23636770
- slc12a3 (solute carrier family 12 member 3): (Adult, RT-PCR) PMID:23636770

Further genes annotated to more specific terms (38):
arl15b asip1 bglap bmp3 bmper col1a2 col2a1a cyp26b1 dlx1a dlx2a dlx2b dlx3b dlx4a dlx4b dlx5a dlx6a dusp6 enpp1 etv4 fgf8a hapln1a ihha ins insb kazald3
lmna mapk3 mgp panx3 pthlhb runx1 runx2b sgms2a sod3b sparc tcf7 vcanb xylt1

Identifier: ZFA:0000555
Synonyms: gill cover; opercular apparatus; operculum
Parent terms: is a surface structure
Child terms with annotated genes: opercle (41); preopercle (3); interopercle (2)
